Relations of Homo sapiens CBL in curated interaction databases, through Pathway Commons

CBL interacts with ABI1 (IntAct/BioGRID) [PMID 17395426]; ABL1 (IntAct/BioGRID/HPRD) [PMID 8626543, 9174058, 9195915, 10829062, 11494134, 12475393 and 8 more]; ABL2 (BioGRID) [PMID 36736316]; ACACA (BioGRID) [PMID 19380743]; ACTA1 (BioGRID) [PMID 21203488]; ACTB (BioGRID) [PMID 19380743, 21203488, 36470425]; ACTBL2 (BioGRID) [PMID 36470425]; ACTG2 (BioGRID) [PMID 21203488]; ACTN1 (BioGRID) [PMID 19380743]; ALDH3A2 (BioGRID) [PMID 36470425]; ANKFY1 (BioGRID) [PMID 34079125]; ANXA7 (BioGRID) [PMID 36470425]; APPL1 (IntAct/BioGRID) [PMID 25814554, 36470425]; ARHGAP45 (BioGRID) [PMID 36470425]; ARHGEF12 (BioGRID) [PMID 36470425]; ARHGEF6 (BioGRID) [PMID 26177020]; ARHGEF7 (IntAct/BioGRID) [PMID 12935897, 14505571, 16407834, 22588125, 23175185]; ARMC8 (BioGRID) [PMID 36470425]; ARMH3 (BioGRID) [PMID 36470425]; ASAP1 (IntAct/BioGRID/HPRD) [PMID 17255943]; ASL (BioGRID) [PMID 36470425]; ASPH (BioGRID) [PMID 36470425]; ATM (BioGRID) [PMID 31315051]; ATP6V1A (BioGRID) [PMID 36470425]; ATP6V1B2 (BioGRID) [PMID 36470425].
CBL interacts with ATP6V1C1 (BioGRID) [PMID 36470425]; ATP6V1D (BioGRID) [PMID 36470425]; ATP6V1E1 (BioGRID) [PMID 36470425]; ATP6V1G1 (BioGRID) [PMID 36470425]; ATXN1 (IntAct) [PMID 32814053]; AXL (BioGRID/HPRD) [PMID 15958209]; BABAM2 (BioGRID) [PMID 36470425]; BAG1 (BioGRID) [PMID 20675402]; BAG2 (BioGRID) [PMID 33961781]; BANF1 (BioGRID) [PMID 36470425]; BCAR1 (BioGRID) [PMID 8683103]; BCR (BioGRID) [PMID 8621719, 14725908, 19380743, 20675402]; BLK (IntAct/BioGRID/HPRD) [PMID 8083187, 8621719]; BLNK (BioGRID) [PMID 10684856]; BNIP3L (BioGRID) [PMID 36470425]; BRCC3 (BioGRID) [PMID 36470425]; BTK (BioGRID/HPRD) [PMID 7629518, 9408950, 10427990, 10826882]; CAD (BioGRID) [PMID 19380743]; CALM1 (BioGRID) [PMID 22588125]; CALM2 (BioGRID) [PMID 22588125]; CALM3 (BioGRID) [PMID 22588125]; CAPN1 (HPRD) [PMID 8695851]; CAPZA1 (IntAct/BioGRID) [PMID 25036637]; CAPZA2 (BioGRID) [PMID 36470425]; CAPZB (BioGRID) [PMID 36470425].
CBL interacts with CBFB (BioGRID) [PMID 36470425]; CBLB (DIP/BioGRID) [PMID 19380743, 20308550, 27048651]; CBLIF (BioGRID) [PMID 11788601]; CBR1 (BioGRID) [PMID 36470425]; CCDC6 (BioGRID) [PMID 12727845, 15677445, 28794017, 32062451]; CCNF (BioGRID) [PMID 36114006]; CCT8 (BioGRID) [PMID 19380743]; CD19 (HPRD) [PMID 9178909]; CD247 (BioGRID) [PMID 11353765]; CD2AP (BIND/IntAct/DIP/BioGRID/HPRD) [PMID 11067845, 12559036, 12618476, 12672817, 15128873, 17020880 and 7 more]; CD33 (BioGRID) [PMID 18062779]; CD38 (BioGRID) [PMID 18974118, 19635790]; CD40 (BioGRID/HPRD) [PMID 12637493]; CD5 (BioGRID/HPRD) [PMID 9603468, 23376399]; CD81 (BioGRID) [PMID 30024968]; CDC42 (BioGRID) [PMID 14505571, 16356860]; CDH1 (BioGRID) [PMID 25468996]; CDK2AP1 (BioGRID) [PMID 36470425]; CDK2AP2 (BioGRID) [PMID 36470425]; CDKL2 (HPRD) [PMID 7721825]; CDKN2AIPNL (BioGRID) [PMID 36470425]; CEACAM16 (BioGRID) [PMID 33961781]; CEP128 (IntAct/BioGRID) [PMID 26638075]; CEP170 (IntAct/BioGRID) [PMID 26638075]; CFTR (IntAct/BioGRID) [PMID 20525683, 22467879, 27261451, 36012204].
CBL interacts with CHCHD2 (BioGRID) [PMID 36470425]; CKMT1A (BioGRID) [PMID 36470425]; CKMT1B (BioGRID) [PMID 36470425]; CLCN3 (BioGRID) [PMID 36470425]; CLTA (BioGRID) [PMID 34079125]; CNOT7 (BioGRID) [PMID 36470425]; COL4A1 (BioGRID) [PMID 36470425]; COL4A5 (BioGRID) [PMID 36470425]; CORO1C (BioGRID) [PMID 19380743]; CPS1 (BioGRID) [PMID 36470425]; CRK (BIND/IntAct/DIP/BioGRID/HPRD) [PMID 8524328, 8621483, 8626404, 8626543, 8662998, 8683103 and 19 more]; CRKL (BIND/IntAct/BioGRID/HPRD) [PMID 7545163, 8524328, 8621483, 8626543, 8662998, 8943292 and 34 more]; CRMP1 (BioGRID) [PMID 36470425]; CRTAP (BioGRID) [PMID 36470425]; CSF1 (BioGRID) [PMID 17353186]; CSF1R (BioGRID/HPRD) [PMID 7782294, 10025673, 10648820, 11847211, 11850825]; CSK (IntAct/BioGRID) [PMID 11149930, 19380743]; CTNNB1 (BioGRID) [PMID 23744067, 25784557, 30029779]; CTTN (BioGRID) [PMID 27903975]; CUBN (BioGRID) [PMID 15736970]; CUL3 (BioGRID) [PMID 35563538]; DBNL (BioGRID) [PMID 17306257]; DCAF15 (BioGRID) [PMID 31452512]; DCP1A (BioGRID) [PMID 29395067]; DDB1 (BioGRID) [PMID 36470425].
CBL interacts with DDX17 (BioGRID) [PMID 36470425]; DDX5 (BioGRID) [PMID 36470425]; DECR1 (BioGRID) [PMID 36470425]; DLAT (BioGRID) [PMID 36470425]; DNM2 (DIP) [PMID 19523899]; DOK3 (BioGRID) [PMID 33512474]; DPYSL2 (BioGRID) [PMID 36470425]; DPYSL3 (BioGRID) [PMID 36470425]; EEF1A1 (BioGRID) [PMID 15107835]; EEF1B2 (BioGRID) [PMID 36470425]; EGFR (BIND/IntAct/DIP/BioGRID/HPRD) [PMID 7478580, 7592693, 7657591, 7782294, 8662998, 8665853 and 113 more]; EGLN3 (BioGRID) [PMID 26972000]; EIF5B (HPRD) [PMID 8621719]; ENO1 (BioGRID) [PMID 36470425]; EP300 (BioGRID) [PMID 33742100]; EPHA2 (BioGRID/HPRD) [PMID 12147253, 12496371, 22509030, 23874206, 32737118]; EPHA8 (BioGRID) [PMID 20100865]; EPHB1 (BioGRID) [PMID 18034775, 23118026]; EPHB6 (HPRD) [PMID 11713248]; EPM2AIP1 (BioGRID) [PMID 36470425]; EPOR (BioGRID/HPRD) [PMID 10374881, 11443118]; EPS15L1 (BioGRID) [PMID 36470425]; EPS8 (IntAct/BioGRID) [PMID 25814554, 27629044]; ERBB2 (BIND/IntAct/BioGRID) [PMID 12574167, 15735715, 25081058, 26716506]; ERBB4 (BioGRID) [PMID 25140053].
CBL interacts with ERBIN (BioGRID) [PMID 25521828]; ERH (BioGRID) [PMID 36470425]; EZR (BioGRID) [PMID 36470425]; F2RL1 (IntAct/HPRD) [PMID 15708858]; FAM162A (BioGRID) [PMID 36470425]; FBF1 (IntAct/BioGRID) [PMID 26638075]; FBLIM1 (BioGRID) [PMID 33961781]; FCGR1A (IntAct) [PMID 9716598]; FCGR2A (BioGRID) [PMID 19201892]; FER (BioGRID) [PMID 36470425]; FGFR2 (BioGRID/HPRD) [PMID 15190072]; FGFR4 (IntAct/BioGRID) [PMID 35384245]; FGR (BioGRID/HPRD) [PMID 12435267]; FLNA (BioGRID) [PMID 36470425]; FLOT1 (BioGRID) [PMID 11001060, 36470425]; FLOT2 (BioGRID) [PMID 36470425]; FLT1 (IntAct/BioGRID) [PMID 18273061, 25387128, 36543142]; FLT3 (IntAct/BioGRID) [PMID 17446348, 27458164]; FNTA (BioGRID) [PMID 36470425]; FRS2 (BioGRID/HPRD) [PMID 11997436, 17944804, 20038681]; FRS3 (BioGRID) [PMID 23279575]; FYB1 (BioGRID/HPRD) [PMID 16503409]; FYN (BIND/IntAct/BioGRID/HPRD) [PMID 7642581, 7782294, 8621719, 8626543, 8662998, 8900205 and 15 more]; GAPDH (BioGRID) [PMID 15107835]; GAPVD1 (BioGRID) [PMID 17545148].
CBL interacts with GBA1 (IntAct/DIP/BioGRID) [PMID 21098288]; GNAI1 (BioGRID) [PMID 36470425]; GNAI2 (BioGRID) [PMID 33512474]; GNAL (BioGRID) [PMID 36470425]; GNAS (BioGRID) [PMID 36470425]; GNAT1 (BioGRID) [PMID 36470425]; GNB2 (BioGRID) [PMID 33512474]; GNG12 (BioGRID) [PMID 36470425]; GOLM1 (IntAct) [PMID 27569582]; GRAP2 (IntAct/BioGRID) [PMID 12496419, 25814554]; GRB2 (BIND/IntAct/DIP/BioGRID/HPRD) [PMID 7537740, 7544353, 7592693, 7642581, 7791764, 8083187 and 68 more]; GSTP1 (BioGRID) [PMID 36470425]; GTF2I (BioGRID) [PMID 36470425]; H2AC12 (BioGRID) [PMID 36470425]; H2AC14 (BioGRID) [PMID 36470425]; H2AC18 (BioGRID) [PMID 36470425]; H2AC19 (BioGRID) [PMID 36470425]; H2AC20 (BioGRID) [PMID 36470425]; H2AJ (BioGRID) [PMID 36470425]; H2BC21 (BioGRID) [PMID 36470425]; H2BC26 (BioGRID) [PMID 36470425]; H2BC3 (BioGRID) [PMID 36470425]; H4C1 (BioGRID) [PMID 36470425]; H4C11 (BioGRID) [PMID 36470425]; H4C12 (BioGRID) [PMID 36470425].
CBL interacts with H4C13 (BioGRID) [PMID 36470425]; H4C14 (BioGRID) [PMID 36470425]; H4C15 (BioGRID) [PMID 36470425]; H4C16 (BioGRID) [PMID 36470425]; H4C2 (BioGRID) [PMID 36470425]; H4C3 (BioGRID) [PMID 36470425]; H4C4 (BioGRID) [PMID 36470425]; H4C5 (BioGRID) [PMID 36470425]; H4C6 (BioGRID) [PMID 36470425]; H4C8 (BioGRID) [PMID 36470425]; H4C9 (BioGRID) [PMID 36470425]; HCK (IntAct/BioGRID/HPRD) [PMID 8995358, 10092522, 11896602, 22974441]; HERC5 (BioGRID) [PMID 35671810]; HIF1A (BioGRID) [PMID 35931247]; HLA-A (BioGRID) [PMID 36470425]; HOXD10 (BIND) [PMID 12234920, 15735736]; HRAS (BioGRID) [PMID 18048363]; HSPA1A (BioGRID) [PMID 19380743]; HSPA1B (BioGRID) [PMID 19380743]; HSPA1L (BioGRID) [PMID 19380743]; HSPA2 (BioGRID) [PMID 33961781]; HSPA4 (BioGRID) [PMID 21203488]; HSPA5 (BioGRID) [PMID 19380743, 21203488]; HSPA6 (BioGRID) [PMID 19380743]; HSPA7 (BioGRID) [PMID 19380743].
CBL interacts with HSPA8 (BioGRID) [PMID 19380743]; HSPA9 (BioGRID) [PMID 19380743]; HSPB1 (BioGRID) [PMID 36470425]; HSPD1 (IntAct) [PMID 31585087]; HSPE1 (BioGRID) [PMID 36470425]; HTR2A (BioGRID) [PMID 21464131]; HTRA4 (IntAct/BioGRID) [PMID 31470122]; HTT (IntAct) [PMID 32814053]; IFI35 (BIND) [PMID 15735715]; IGF1R (BioGRID/HPRD) [PMID 18632619, 36543142]; IL7R (BioGRID) [PMID 20404156]; INPP5D (BioGRID) [PMID 22706086]; INPPL1 (IntAct/BioGRID/HPRD) [PMID 12504111, 15668240, 19380743, 19880507]; INSR (HPRD) [PMID 11997497]; IPO5 (BioGRID) [PMID 36470425]; IQGAP1 (BioGRID) [PMID 19380743]; IRF1 (BioGRID) [PMID 21740303]; IRF3 (BioGRID) [PMID 27503123]; IRF4 (BioGRID) [PMID 34775495]; IRF8 (BioGRID) [PMID 15837792]; IRS1 (BioGRID) [PMID 10854852, 29729186]; ITCH (IntAct/BioGRID/HPRD) [PMID 12226085, 19341794]; ITGA4 (BioGRID) [PMID 22623428]; ITGA5 (BioGRID) [PMID 15728256]; ITGA6 (BioGRID) [PMID 36470425].
CBL interacts with ITGAV (BioGRID) [PMID 16600665]; ITGB4 (BioGRID) [PMID 36470425]; ITK (BioGRID/HPRD) [PMID 8810341]; ITPRID2 (IntAct/BioGRID) [PMID 26186194, 28514442, 33961781]; ITSN1 (IntAct/BioGRID) [PMID 16914641, 18539136, 18654987, 21712076]; ITSN2 (BioGRID) [PMID 22558309]; JAK1 (BioGRID) [PMID 33512474]; JAK2 (BioGRID) [PMID 28676638]; KCNK1 (BioGRID) [PMID 36470425]; KDR (BioGRID/HPRD) [PMID 12649282, 17372230, 20011623]; KHDRBS1 (IntAct/HPRD) [PMID 9045636]; KIF2A (BioGRID) [PMID 8920860]; KIF4A (BioGRID) [PMID 36470425]; KIF4B (BioGRID) [PMID 36470425]; KIT (BioGRID/HPRD) [PMID 8950973, 9092574, 15315962, 16780420, 17904548, 25737303]; KLHL5 (BioGRID) [PMID 36470425]; KRT1 (BioGRID) [PMID 19380743, 36470425]; KRT10 (BioGRID) [PMID 19380743]; KRT14 (BioGRID) [PMID 19380743]; KRT16 (BioGRID) [PMID 19380743]; KRT17 (BioGRID) [PMID 19380743]; KRT18 (BIND/DIP/BioGRID/HPRD) [PMID 9367879]; KRT2 (BioGRID) [PMID 19380743]; KRT3 (BioGRID) [PMID 19380743]; KRT5 (BioGRID) [PMID 19380743].
CBL interacts with KRT6A (BioGRID) [PMID 19380743]; KRT6B (BioGRID) [PMID 19380743]; KRT6C (BioGRID) [PMID 19380743]; KRT79 (BioGRID) [PMID 19380743]; KRT84 (BioGRID) [PMID 19380743]; KRT9 (BioGRID) [PMID 19380743]; LAT (BioGRID/HPRD) [PMID 7544353, 8798643, 9489702, 16938345]; LAT2 (HPRD) [PMID 12486104]; LCK (IntAct/BioGRID/HPRD) [PMID 7721825, 8621719, 8626543, 8900205, 9178909, 11904433 and 2 more]; LCP2 (BIND/IntAct/DIP/BioGRID/HPRD) [PMID 9716598, 10204582, 10477741, 19523899, 19635790]; LMNA (IntAct/BioGRID) [PMID 30021884]; LMO1 (BioGRID) [PMID 36470425]; LMO3 (BioGRID) [PMID 36470425]; LOX (BioGRID) [PMID 24167568]; LRIG1 (IntAct/BioGRID) [PMID 15282549]; LRRC40 (BioGRID) [PMID 36470425]; LRRN2 (HPRD) [PMID 18273061]; LTK (BioGRID/HPRD) [PMID 9223670]; LYN (BIND/IntAct/DIP/BioGRID/HPRD) [PMID 7721825, 7782294, 8621719, 8627181, 9160881, 12149655 and 5 more]; MAP1LC3B (IntAct/DIP) [PMID 22138575]; MAP3K11 (BioGRID) [PMID 19546888]; MAPK14 (BioGRID) [PMID 9434624, 19635790]; MAPK8 (IntAct/BioGRID) [PMID 11944898, 16982329]; MAPRE1 (BioGRID) [PMID 34079125]; MAPRE3 (BioGRID) [PMID 34079125].
CBL interacts with MDM2 (BioGRID) [PMID 33767425]; MET (BIND/IntAct/BioGRID/HPRD) [PMID 11894096, 15123609, 16397241, 17533376, 18273061, 19433454 and 6 more]; MGST2 (BioGRID) [PMID 36470425]; MOCS2 (BioGRID) [PMID 36470425]; MSH2 (BioGRID) [PMID 36470425]; MST1R (IntAct/BioGRID) [PMID 12802274, 16740632, 18273061]; MTMR12 (BioGRID) [PMID 36470425]; MVP (BioGRID) [PMID 36470425]; MYH10 (BioGRID) [PMID 19380743]; MYH2 (BioGRID) [PMID 22509030]; MYH9 (BioGRID) [PMID 19380743, 21203488, 36470425]; MYL1 (BioGRID) [PMID 36470425]; MYL12A (BioGRID) [PMID 36470425]; MYL12B (BioGRID) [PMID 36470425]; MYL3 (BioGRID) [PMID 36470425]; MYL6 (BioGRID) [PMID 36470425]; MYL9 (BioGRID) [PMID 36470425]; MYO1C (BIND/BioGRID) [PMID 9367879, 19380743]; MYO1E (DIP) [PMID 9367879]; MYZAP (BioGRID) [PMID 36470425]; MZF1 (IntAct/BioGRID) [PMID 25814554]; NCK1 (IntAct/BioGRID/HPRD) [PMID 7517397, 9851874, 10204582, 10372803, 10829062, 10967110 and 4 more]; NCK2 (IntAct/BioGRID) [PMID 24287595, 26186194, 28514442, 33961781]; NECTIN1 (BioGRID) [PMID 28381567]; NOTCH1 (BioGRID/HPRD) [PMID 11777909, 26052821].
CBL interacts with NOTCH3 (BioGRID) [PMID 19966856]; NPHP1 (IntAct/BioGRID) [PMID 26638075]; NR3C1 (BioGRID) [PMID 31182584]; NRAS (BioGRID) [PMID 29665313]; NTRK1 (IntAct/BioGRID) [PMID 21570973, 25921289]; NUFIP2 (BioGRID) [PMID 36470425]; OSTF1 (BIND/BioGRID/HPRD) [PMID 15135048]; PCM1 (BioGRID) [PMID 12727845, 15677445, 28794017, 32062451]; PCMTD1 (BioGRID) [PMID 36470425]; PDGFRA (BioGRID/HPRD) [PMID 9234717, 30057274]; PDGFRB (BIND/IntAct/HPRD) [PMID 10514377, 17620338]; PDHA1 (BioGRID) [PMID 36470425]; PDHB (BioGRID) [PMID 36470425]; PDLIM5 (BioGRID) [PMID 36470425]; PEAK3 (BioGRID) [PMID 35192416]; PFN1 (BioGRID) [PMID 34079125]; PGAM5 (BioGRID) [PMID 36470425]; PGGT1B (BioGRID) [PMID 36470425]; PHB1 (BioGRID) [PMID 36470425]; PHB2 (BioGRID) [PMID 36470425]; PICALM (BioGRID) [PMID 36470425]; PIK3CA (IntAct/BioGRID) [PMID 9119889, 11157475, 19380743]; PIK3CB (IntAct/BioGRID) [PMID 14530346, 19380743, 33864160]; PIK3R1 (IntAct/DIP/BioGRID/HPRD) [PMID 7499208, 7544353, 7642581, 7791764, 8612729, 8621719 and 52 more]; PIK3R2 (BIND/IntAct/BioGRID/HPRD) [PMID 7499208, 7629144, 8621719, 8662998, 8995358, 9092574 and 11 more].
CBL interacts with PIK3R3 (IntAct/BioGRID) [PMID 25814554]; PLAA (BioGRID) [PMID 36470425]; PLCG1 (IntAct/BioGRID/HPRD) [PMID 9489702, 9712732, 12061819, 12803489, 12941616, 16467851 and 4 more]; PLOD1 (BioGRID) [PMID 36470425]; PLOD2 (BioGRID) [PMID 36470425]; PLS1 (BioGRID) [PMID 36470425]; PLS3 (BioGRID) [PMID 36470425]; POLR2L (BioGRID) [PMID 36470425]; POLR2M (BioGRID) [PMID 36470425]; POLR2MP1 (BioGRID) [PMID 36470425]; POP1 (BioGRID) [PMID 19380743]; PPIB (BioGRID) [PMID 36470425]; PPL (BioGRID) [PMID 36470425]; PRDX4 (BioGRID) [PMID 36470425]; PRDX5 (BioGRID) [PMID 36470425]; PRKACA (BioGRID) [PMID 36470425]; PRKACB (BioGRID) [PMID 36470425]; PRKAR1A (BioGRID) [PMID 36470425]; PRKAR2A (BioGRID) [PMID 36470425]; PRKCA (IntAct/BioGRID/HPRD) [PMID 10358153, 11024037, 25814554]; PRKCQ (BioGRID) [PMID 10358153]; PRKN (BioGRID) [PMID 35256949, 35509820]; PRNP (BioGRID) [PMID 36543142]; PRPSAP2 (IntAct/BioGRID) [PMID 25036637]; PRRC1 (BioGRID) [PMID 36470425].
CBL interacts with PSMC1 (IntAct/BioGRID) [PMID 26496610]; PSMC5 (BioGRID) [PMID 20479273]; PSME1 (BioGRID) [PMID 36470425]; PSME2 (BioGRID) [PMID 36470425]; PTEN (BioGRID) [PMID 23118026, 34831026]; PTK2 (BioGRID) [PMID 12771190, 17675501, 22203672]; PTK2B (BioGRID/HPRD) [PMID 11149930, 12771190, 15128873]; PTPN11 (BioGRID/HPRD) [PMID 11157475, 17330819, 18519587]; PTPN22 (IntAct/BioGRID/HPRD) [PMID 10068674]; PTPN23 (DIP) [PMID 19523899]; PTPN6 (BioGRID/HPRD) [PMID 12176909]; PTPRB (IntAct) [PMID 19167335]; PTPRC (IntAct) [PMID 19167335]; PTPRG (IntAct) [PMID 19167335]; PTPRJ (IntAct) [PMID 19167335]; PTPRK (IntAct) [PMID 19167335]; PTPRO (IntAct) [PMID 19167335]; PUS7 (BioGRID) [PMID 36470425]; PXN (BioGRID) [PMID 8641358, 22203672, 28415719]; RAB39B (IntAct/BioGRID) [PMID 28514442, 33961781]; RAPGEF1 (BioGRID/HPRD) [PMID 9178909, 10608804, 18835194]; RAPH1 (BioGRID) [PMID 36470425]; RCBTB2 (BioGRID) [PMID 36470425]; RELB (BioGRID) [PMID 33962939]; RET (IntAct/BioGRID/HPRD) [PMID 12727845, 15677445, 28794017, 32062451].
CBL interacts with RIGI (BioGRID) [PMID 28287082]; RIPK1 (BioGRID) [PMID 29891719]; RNF4 (BioGRID) [PMID 29180619]; RPA2 (BioGRID) [PMID 36470425]; RPL38 (BioGRID) [PMID 36470425]; RPS19 (BioGRID) [PMID 19380743]; RPS27A (DIP/BioGRID/HPRD) [PMID 18632619, 20308550, 36470425]; RPS29 (BioGRID) [PMID 36470425]; RTN3 (BioGRID) [PMID 36470425]; RUVBL2 (BioGRID) [PMID 36470425]; SCN5A (HPRD) [PMID 8621719]; SERPINA5 (IntAct/BioGRID) [PMID 25814554]; SERPINH1 (BioGRID) [PMID 36470425]; SFN (IntAct/BioGRID) [PMID 11697890, 33391517, 36931259]; SGCE (BioGRID) [PMID 32714745]; SGTA (IntAct) [PMID 25036637]; SH2B2 (IntAct/BioGRID/HPRD) [PMID 9233773, 9989826, 10374881, 11997497, 15737992, 17620296 and 1 more]; SH3BP2 (BioGRID) [PMID 9846481, 20439986]; SH3GL2 (IntAct/BioGRID/HPRD) [PMID 11894095]; SH3GL3 (BioGRID/HPRD) [PMID 11894096]; SH3KBP1 (BIND/IntAct/BioGRID/HPRD) [PMID 10679202, 11071869, 11152963, 11894095, 11894096, 12135478 and 31 more]; SHC1 (IntAct/BioGRID/HPRD) [PMID 8621719, 8662998, 8950973, 9434624, 9461587, 9541596 and 6 more]; SHC4 (BioGRID) [PMID 28724758]; SIRT2 (BioGRID) [PMID 25285640]; SLA (BioGRID/HPRD) [PMID 10449770, 16327786, 17237826, 18193084].
CBL interacts with SLA2 (BioGRID/HPRD) [PMID 11696592, 11891219, 12024036, 12527895, 16623714, 17353186 and 2 more]; SLC29A2 (BioGRID) [PMID 15337528]; SMAD3 (BioGRID) [PMID 22310290]; SMAD7 (BioGRID) [PMID 26055326]; SMPX (BioGRID) [PMID 36470425]; SNAP23 (BioGRID) [PMID 36470425]; SNX18 (BioGRID/HPRD) [PMID 17072306]; SORBS1 (BIND/BioGRID/HPRD) [PMID 11001060, 12504111, 15128873, 17548467]; SORBS2 (BIND/BioGRID/HPRD) [PMID 12475393, 15128873]; SORBS3 (BioGRID) [PMID 16923119]; SOS1 (BioGRID) [PMID 10025673, 35831314]; SP7 (BioGRID) [PMID 25744063]; SPRED2 (IntAct) [PMID 17094949]; SPRY1 (IntAct/BioGRID) [PMID 15004239, 16893902, 19915061]; SPRY2 (BIND/IntAct/BioGRID/HPRD) [PMID 11053437, 11983899, 12234920, 12402043, 12593795, 12593796 and 14 more]; SPRY4 (IntAct/BioGRID) [PMID 18273061]; SPTA1 (IntAct/BioGRID) [PMID 19380743]; SPTAN1 (BioGRID) [PMID 19380743]; SPTBN1 (BioGRID) [PMID 19380743]; SQSTM1 (BioGRID) [PMID 36470425]; SRC (BIND/IntAct/BioGRID/HPRD) [PMID 7782294, 8635998, 10829062, 11994282, 12941616, 15135048 and 10 more]; STAP2 (BioGRID) [PMID 17675501, 19401194]; STAT3 (IntAct/BioGRID) [PMID 25814554]; STAT5A (IntAct/BioGRID/HPRD) [PMID 12193575, 23533197, 25814554, 33767425]; STAT5B (HPRD) [PMID 12193575].
CBL interacts with STOM (BioGRID) [PMID 36470425]; STOML2 (BioGRID) [PMID 36470425]; STS (IntAct) [PMID 15159412]; SYK (IntAct/BioGRID/HPRD) [PMID 7721825, 8621719, 9535867, 9857068, 10551821, 10570266 and 12 more]; SYNM (BioGRID) [PMID 15872089]; TBC1D5 (BioGRID) [PMID 36470425]; TCN1 (BioGRID) [PMID 11788601]; TCN2 (BioGRID) [PMID 11788601]; TEK (BioGRID) [PMID 19689429]; TFRC (BioGRID) [PMID 36470425]; TGFBR2 (BioGRID) [PMID 23290524, 31315051]; TGM2 (BioGRID) [PMID 23770238]; TJP2 (BioGRID) [PMID 34079125]; TLE3 (BioGRID) [PMID 36470425]; TLE5 (BioGRID) [PMID 36470425]; TMEM160 (BioGRID) [PMID 36470425]; TMOD3 (BioGRID) [PMID 36470425]; TMPO (BioGRID) [PMID 36470425]; TMX1 (BioGRID) [PMID 36470425]; TNFRSF10A (BioGRID) [PMID 19932172]; TNFRSF10B (BioGRID) [PMID 19932172, 28972304]; TNFRSF11A (HPRD) [PMID 11406619]; TNFRSF1A (BioGRID) [PMID 15707590]; TNS4 (BioGRID) [PMID 23774213, 34817293]; TOB1 (BioGRID) [PMID 36470425].
CBL interacts with TP53 (BioGRID/HPRD) [PMID 18632619, 35931247]; TRAF2 (BioGRID) [PMID 28972304]; TRAF4 (IntAct/BioGRID) [PMID 22493164]; TRAF6 (BioGRID/HPRD) [PMID 11406619, 31123462]; TRIM11 (BioGRID) [PMID 36470425]; TRIM21 (IntAct/BioGRID) [PMID 19380743]; TRIM25 (BioGRID) [PMID 29117863]; TRIM67 (BioGRID) [PMID 36215168]; TRIM8 (IntAct/BioGRID) [PMID 22493164]; TRIP13 (BioGRID) [PMID 36470425]; TRPV1 (BioGRID) [PMID 19155296]; TSC2 (BioGRID) [PMID 20622121]; TSC22D1 (BioGRID) [PMID 36470425]; TSG101 (BioGRID) [PMID 27764233]; TUBA1A (BioGRID) [PMID 15878338]; TUBA1C (BioGRID) [PMID 19380743]; TUBA4A (BioGRID) [PMID 36470425]; TUBA4B (BioGRID) [PMID 19380743]; TUBB (BioGRID) [PMID 15878338, 19380743, 36470425]; TUBB2A (BioGRID) [PMID 36470425]; TUBB2B (BioGRID) [PMID 36470425]; TUBB3 (BioGRID) [PMID 36470425]; TUBB4B (BioGRID) [PMID 19380743]; TULP3 (BioGRID) [PMID 33187986]; TXNRD1 (BioGRID) [PMID 36470425].
CBL interacts with TYK2 (BIND/BioGRID/HPRD) [PMID 8780698]; UBA52 (DIP/BioGRID/HPRD) [PMID 18632619, 20308550, 36470425]; UBASH3A (BioGRID) [PMID 15107835, 15159412, 16429130, 17709377, 31659016]; UBASH3B (BioGRID/HPRD) [PMID 15159412, 16429130, 17675467, 17880946, 19380743]; UBB (DIP/BioGRID/HPRD) [PMID 18632619, 20308550, 36470425]; UBC (DIP/BioGRID/HPRD) [PMID 14661060, 15117950, 15273720, 17679095, 18596201, 18632619 and 6 more]; UBE2D1 (BioGRID) [PMID 18508924, 18632619, 20675402, 31120930]; UBE2D2 (BIND/IntAct/DIP/BioGRID/HPRD) [PMID 10514377, 15117950, 18632619, 18996392, 20675402, 22266821 and 9 more]; UBE2D3 (BioGRID) [PMID 20675402, 23799367, 31120930]; UBE2E1 (BioGRID) [PMID 31120930]; UBE2E2 (BioGRID) [PMID 31120930]; UBE2E3 (BioGRID) [PMID 31120930]; UBE2G1 (HPRD) [PMID 11032556]; UBE2G2 (HPRD) [PMID 11032556]; UBE2L3 (BIND/IntAct/DIP/BioGRID/HPRD) [PMID 10531381, 10966114, 12234920, 15062086, 16735510, 18996392 and 1 more]; UBE2M (BioGRID) [PMID 16735510, 23290524]; UBE2N (BioGRID) [PMID 31120930, 34831026]; UBE2U (BioGRID) [PMID 31120930]; UBE2W (BioGRID) [PMID 31120930]; UBE4B (BioGRID) [PMID 20696396]; UBR2 (BioGRID) [PMID 36470425]; USP21 (BioGRID) [PMID 23105109]; USP8 (DIP) [PMID 19523899]; VASP (BioGRID) [PMID 34079125]; VAV1 (IntAct/DIP/BioGRID/HPRD) [PMID 9200440, 9489702, 11331248, 12881521, 16289966, 16356860 and 2 more].
CBL interacts with VAV2 (IntAct/BioGRID/HPRD) [PMID 11262396, 11313921, 15345594, 20940296]; VCAM1 (IntAct) [PMID 22623428]; VIM (BioGRID) [PMID 21203488, 34079125]; VIRMA (BioGRID) [PMID 29507755]; VPS35 (BioGRID) [PMID 36470425]; WAS (BioGRID) [PMID 23684068]; WWP1 (BioGRID) [PMID 34831026]; XPO1 (BioGRID) [PMID 26673895]; XRCC5 (IntAct/BioGRID) [PMID 26496610, 36470425]; XRCC6 (BioGRID) [PMID 36470425]; YES1 (IntAct/BioGRID) [PMID 10829062, 35044719]; YWHAB (BIND/IntAct/BioGRID/HPRD) [PMID 9367879, 11157475, 11697890, 19380743, 24255178, 28514442 and 2 more]; YWHAE (IntAct/BioGRID) [PMID 11697890, 25036637, 35271311, 36470425, 36931259]; YWHAG (IntAct/BioGRID/HPRD) [PMID 11697890, 15324660, 28514442, 33961781, 35271311, 36931259]; YWHAH (IntAct/BioGRID) [PMID 11697890, 25036637, 28514442, 33961781, 36931259]; YWHAQ (BIND/IntAct/BioGRID/HPRD) [PMID 8663231, 9092538, 11024037, 11697890, 15094368, 19380743 and 1 more]; YWHAZ (BIND/IntAct/BioGRID/HPRD) [PMID 9367879, 9632690, 11697890, 20618440, 35271311, 36931259]; ZAP70 (BIND/IntAct/DIP/BioGRID/HPRD) [PMID 8798643, 9407100, 9988730, 10078535, 10779765, 10966114 and 5 more]; ZYX (BioGRID) [PMID 34079125].
CBL is in a complex with BCAR1 (CORUM) [PMID 11071869]; CRK (CORUM) [PMID 11071869]; EGFR (CORUM) [PMID 11894095, 15782196]; FGFR2 (CORUM) [PMID 15190072]; FLOT1 (CORUM) [PMID 11001060]; FYN (CORUM) [PMID 15190072]; GRB2 (CORUM) [PMID 9489702, 9716598, 11071869, 15782196]; LAT (CORUM) [PMID 9489702, 16938345]; LCP2 (CORUM) [PMID 9489702, 9716598]; LYN (CORUM) [PMID 15190072]; MET (CORUM) [PMID 11894096]; OSTF1 (CORUM) [PMID 15135048]; PIK3R1 (CORUM) [PMID 9489702, 11071869]; PLCG1 (CORUM) [PMID 9489702, 16938345]; PTK2B (CORUM) [PMID 15128873]; SH3GL2 (CORUM) [PMID 11894095]; SH3GL3 (CORUM) [PMID 11894096]; SH3KBP1 (CORUM) [PMID 11071869, 11894095, 11894096]; SHC1 (CORUM) [PMID 9716598]; SORBS1 (CORUM) [PMID 11001060]; SORBS2 (CORUM) [PMID 15128873]; SOS1 (CORUM) [PMID 11071869]; SRC (CORUM) [PMID 15135048]; VAV1 (CORUM) [PMID 9489702].